Organism: Drosophila melanogaster
Source: Alliance of Genome Resources curated wild-type expression

Genes expressed here (2):
- CheB42a (Chemosensory protein B 42a): (adult stage, in situ reporter) PMID:11904775
- grn (grain): (wandering third instar larval stage, RNA in situ) PMID:11044401

Further genes annotated to more specific terms (2):
dsx, NaCP60E

Structure: prothoracic tibia
Segment of the prothoracic leg. Proximally, it articulates with the femur and distally with the first tarsal segment. On its anterior side it has 5-7 transverse rows of bristles.
Identifier: FBbt:00004665
Synonyms: T1 tibia
Parent terms: is a tibia; part of prothoracic leg
Child terms with annotated genes: prothoracic tibial trichoid sensillum (1); prothoracic tibial sense organ (1)
